Organism: Homo sapiens
Source: KEA3, Cheng.PPI library
Content: binding partners compiled by Cheng and colleagues

Interacting proteins (148):
ABL1, AIRE, AKT1, ARHGEF6, ATG4C, ATM, ATRIP, BECN1, BIRC5, BMI1, C1D, CAMKK2, CASP2, CASP3, CDC5L, CENPA, CHAF1A, CHD1L, CHEK1, CHUK, CIB1, CLN3, COPS5, CSNK2A1, CSNK2A2,
CTDP1, CUL3, CUL5, DCLRE1C, DDA1, DHX9, E4F1, EIF2S2, ELAVL1, ERG, ETS1, ETV1, GCDH, GORAB, GZMB, H1-1, H1-2, H2AX, H3-3A, H3C1, HDAC3, HDAC5, HDGF, HMGB1, HMGB2,
HNRNPA1, HNRNPC, HOXB7, HOXC4, HSF1, HSP90AA1, HSP90AB1, IKBKB, IKBKG, ILF2, ILF3, KAT2A, KAT5, LIG4, LMNA, LYN, MAP3K3, MAPK8, MAPK9, MDC1, MGMT, MKNK1, MLH1, MRE11, MSH6,
MSL3, MYC, NBN, NCF1, NCF2, NCF4, NCOA6, NEDD8, NFKB1, NFKB2, NFKBIE, NIPSNAP2, NR1H4, NR3C1, PARP1, PCNA, PDX1, PIDD1, PINK1, PMS2, POU2F1, PPP2CA, PPP6C, PPP6R1, PPP6R2,
PPP6R3, PRKAB2, PRKCD, PSME1, PTS, RAD17, RAD21, RBBP8, RECQL5, RELA, RELB, RIPK3, RPA1, RPA2, RYK, S100A9, SAP25, SGO1, SIRT6, SIRT7, SP1, SPI1, SRF, SUMO1, SUMO2,
TCF4, TELO2, THRA, THRB, TNFRSF1A, TNFRSF1B, TP53, TRADD, TREX1, TTI1, TTI2, USF1, WRN, XPA, XRCC4, XRCC5, XRCC6, YWHAB, YWHAG, YWHAQ, YWHAZ, YY1, ZIC2

Kinase: PRKDC (protein kinase, DNA-activated, catalytic subunit)
